Set: Respiratory Insufficiency
Species: Homo sapiens
Database: Harmonizome dataset HuGE Navigator Gene-Phenotype Associations
Description: Failure to adequately provide oxygen to cells of the body and to remove excess carbon dioxide. (Human Phenotype Ontology, HP_0002093)
Set type: phenotype
Association: gene-phenotype associations by automated GWAS curation
Measurement: genetic association by text-mining

Genes (10):
ACE, ADRB2, OPRM1, SFTPB, LTA, ABO, TNF, ABCB1, CFTR, SOD2
